# phosphatidylinositol-3,5-bisphosphate 5-phosphatase activity

Organism: Dictyostelium discoideum
Source: Gene Ontology annotations
Aspect: molecular function
Evidence codes: IBA biological aspect of ancestor; IEA electronic annotation

Catalysis of the reaction: a 1,2-diacyl-sn-glycero-3-phospho-(1D-myo-inositol-3,5-bisphosphate) + H2O = a 1,2-diacyl-sn-glycero-3-phospho-(1D-myo-inositol-3-phosphate) + phosphate.

Genes annotated directly (1):
- DDB_G0281427 (hypothetical protein): enables, IEA; IBA

Identifier: GO:0043813
Synonyms: phosphatidylinositol 3,5-bisphosphate 5-phosphatase activity
Parent terms: is a phosphatidylinositol phosphate 5-phosphatase activity; is a phosphatidylinositol-3,5-bisphosphate phosphatase activity
